Organism: Homo sapiens
Source: CellMarker 2.0
Tissue: Embryo
Condition: normal

Marker genes (1):
- N-cadherin: experiment (PMID 31830756)

Cell type: Mesenchymal cell, Embryo
Cell Ontology: CL:0008019
Papers: A developmental landscape of 3D-cultured human pre-gastrulation embryos. Nature 2019 (PMID 31830756)
